GO term: negative regulation of mRNA splicing, via spliceosome
Species: Caenorhabditis elegans
Database: Gene Ontology annotations
Description: Any process that stops, prevents or reduces the rate or extent of mRNA splicing via a spliceosomal mechanism.
Identifier: GO:0048025
Synonyms: down regulation of nuclear mRNA splicing, via spliceosome; down-regulation of nuclear mRNA splicing, via spliceosome; downregulation of nuclear mRNA splicing, via spliceosome; negative regulation of nuclear mRNA splicing, via spliceosome
Parent terms: is a negative regulation of RNA splicing; is a regulation of mRNA splicing, via spliceosome; is a negative regulation of mRNA processing
Regulates: negatively regulates mRNA splicing, via spliceosome
Aspect: biological process
Evidence codes: IDA direct assay

Genes annotated directly (1):
- mett-10 (U6 small nuclear RNA (adenine-(43)-N(6))-methyltransferase): involved in, IDA PMID:33930289
